# transport vesicle (GO:0030133)

Organism: Rattus norvegicus
Source: miEAA, GO Annotations indirect mature

microRNAs (4):
- rno-miR-29a-3p
- rno-miR-34c-5p
- rno-miR-29c-3p
- rno-miR-29b-3p
